Disease: muscular dystrophy-dystroglycanopathy type B5
Species: Rattus norvegicus
Database: Rat Genome Database disease ontology annotations
Description: A congenital muscular dystrophy characterized by autosomal recessive inheritance of muscular dystrophy with variable penetrance of intellectual disability and structural brain abnormalities that has material basis in homozygous or compound heterozygous mutation in the FKRP gene on chromosome 19q13.3.
Identifier: DOID:0110635
Synonyms: congenital muscular dystrophy 1C; congenital muscular dystrophy-dystroglycanopathy with or without impaired intellectual development, type B5; congenital muscular dystrophy, FKRP-related; MDC1C; MDDGB5; muscular dystrophy-dystroglycanopathy (congenital with or without impaired intellectual development), type B, 5
Parent terms: is a autosomal recessive disease; is a muscular dystrophy-dystroglycanopathy type B
Evidence codes: ISO sequence orthology; ISS sequence or structural similarity

Genes annotated directly (1):
- Fkrp (fukutin related protein): ISO from OMIM; ISO from ClinVar PMID:11592034; ISO PMID:14652796; 1 more
